HIF1A in Vasculogenic Mimicry of Cancer
Homo sapiens, Enrichr library Elsevier Pathway Collection

Set type: genes taking part in a curated pathway
Resource: http://www.transgene.ru/disease-pathways/

Genes (42):
- TGFBR1 (transforming growth factor beta receptor 1)
- ACVR2B (activin A receptor type 2B)
- MAP2K2 (mitogen-activated protein kinase kinase 2)
- CRIPTO (cripto, EGF-CFC family member)
- LAMC2 (laminin subunit gamma 2)
- SMAD3 (SMAD family member 3)
- TGFB1 (transforming growth factor beta 1)
- MMP2 (matrix metallopeptidase 2)
- ACVR1C (activin A receptor type 1C)
- JAG2 (jagged canonical Notch ligand 2)
- SMAD2 (SMAD family member 2)
- MMP14 (matrix metallopeptidase 14)
- JAG1 (jagged canonical Notch ligand 1)
- ACVR2A (activin A receptor type 2A)
- ACVR1B (activin A receptor type 1B)
- RBPJ (recombination signal binding protein for immunoglobulin kappa J region)
- MAPK1 (mitogen-activated protein kinase 1)
- FLT1 (fms related receptor tyrosine kinase 1)
- PTGER3 (prostaglandin E receptor 3)
- NOTCH4 (notch receptor 4)
- EFNA1 (ephrin A1)
- HIF1A (hypoxia inducible factor 1 subunit alpha)
- GNAI1 (G protein subunit alpha i1)
- NODAL (nodal growth differentiation factor)
- PTGS2 (prostaglandin-endoperoxide synthase 2)
- RAF1 (Raf-1 proto-oncogene, serine/threonine kinase)
- PLAU (plasminogen activator, urokinase)
- ADAM17 (ADAM metallopeptidase domain 17)
- MAPK3 (mitogen-activated protein kinase 3)
- MAP2K1 (mitogen-activated protein kinase kinase 1)
- LGALS3 (galectin 3)
- DLL1 (delta like canonical Notch ligand 1)
- PTK2 (protein tyrosine kinase 2)
- AKT1 (AKT serine/threonine kinase 1)
- DLL4 (delta like canonical Notch ligand 4)
- PDPK1 (3-phosphoinositide dependent protein kinase 1)
- VEGFA (vascular endothelial growth factor A)
- TWIST1 (twist family bHLH transcription factor 1)
- EPHA2 (EPH receptor A2)
- GNAS (GNAS complex locus)
- CDH5 (cadherin 5)
- SMAD4 (SMAD family member 4)
